protein processing (GO:0016485)
Mus musculus, miEAA, GO Annotations indirect mature

microRNAs (179):
mmu-let-7b-5p, mmu-let-7c-5p, mmu-miR-100-5p, mmu-miR-105, mmu-miR-1187, mmu-miR-1195, mmu-miR-1198-5p, mmu-miR-1199-5p, mmu-miR-122-5p, mmu-miR-124-3p, mmu-miR-125a-5p, mmu-miR-125b-5p, mmu-miR-1264-3p, mmu-miR-126a-3p, mmu-miR-129-1-3p, mmu-miR-129-2-3p, mmu-miR-129-5p, mmu-miR-133a-3p, mmu-miR-136-5p, mmu-miR-148a-3p, mmu-miR-148b-3p, mmu-miR-149-5p, mmu-miR-150-5p, mmu-miR-152-3p, mmu-miR-153-3p,
mmu-miR-155-5p, mmu-miR-15a-5p, mmu-miR-17-5p, mmu-miR-181a-5p, mmu-miR-181b-5p, mmu-miR-186-5p, mmu-miR-1896, mmu-miR-1903, mmu-miR-190a-5p, mmu-miR-1927, mmu-miR-193a-3p, mmu-miR-193b-3p, mmu-miR-1941-5p, mmu-miR-195a-5p, mmu-miR-1960, mmu-miR-199a-5p, mmu-miR-19b-3p, mmu-miR-1b-5p, mmu-miR-204-5p, mmu-miR-211-5p, mmu-miR-216b-5p, mmu-miR-223-3p, mmu-miR-23a-5p, mmu-miR-24-3p, mmu-miR-26a-5p,
mmu-miR-291a-3p, mmu-miR-294-3p, mmu-miR-295-3p, mmu-miR-297a-5p, mmu-miR-297b-3p, mmu-miR-297b-5p, mmu-miR-297c-5p, mmu-miR-298-5p, mmu-miR-29a-3p, mmu-miR-29b-3p, mmu-miR-29c-3p, mmu-miR-301b-3p, mmu-miR-302a-3p, mmu-miR-302b-3p, mmu-miR-302d-3p, mmu-miR-3064-5p, mmu-miR-3074-2-3p, mmu-miR-3085-3p, mmu-miR-3087-3p, mmu-miR-3089-5p, mmu-miR-3094-5p, mmu-miR-3095-5p, mmu-miR-3098-3p, mmu-miR-30e-5p, mmu-miR-3103-3p,
mmu-miR-3108-5p, mmu-miR-3110-5p, mmu-miR-320-3p, mmu-miR-324-3p, mmu-miR-328-3p, mmu-miR-329-3p, mmu-miR-335-3p, mmu-miR-338-5p, mmu-miR-339-3p, mmu-miR-339-5p, mmu-miR-340-5p, mmu-miR-342-3p, mmu-miR-343, mmu-miR-344d-3p, mmu-miR-344e-3p, mmu-miR-345-3p, mmu-miR-3470a, mmu-miR-3470b, mmu-miR-3471, mmu-miR-3473c, mmu-miR-3473d, mmu-miR-34b-5p, mmu-miR-351-5p, mmu-miR-3572-3p, mmu-miR-362-3p,
mmu-miR-362-5p, mmu-miR-365-3p, mmu-miR-374c-5p, mmu-miR-377-3p, mmu-miR-381-3p, mmu-miR-3963, mmu-miR-3966, mmu-miR-3969, mmu-miR-3970, mmu-miR-410-3p, mmu-miR-425-5p, mmu-miR-434-3p, mmu-miR-448-3p, mmu-miR-449a-5p, mmu-miR-451a, mmu-miR-466a-3p, mmu-miR-466a-5p, mmu-miR-466b-3p, mmu-miR-466c-3p, mmu-miR-466d-3p, mmu-miR-466d-5p, mmu-miR-466e-3p, mmu-miR-466e-5p, mmu-miR-466f-3p, mmu-miR-466i-3p,
mmu-miR-466i-5p, mmu-miR-466k, mmu-miR-466l-5p, mmu-miR-466m-3p, mmu-miR-466n-3p, mmu-miR-466o-3p, mmu-miR-466p-3p, mmu-miR-466p-5p, mmu-miR-466q, mmu-miR-467f, mmu-miR-467g, mmu-miR-503-5p, mmu-miR-5098, mmu-miR-511-3p, mmu-miR-5119, mmu-miR-5123, mmu-miR-5124a, mmu-miR-5125, mmu-miR-5127, mmu-miR-5132-5p, mmu-miR-5135, mmu-miR-532-3p, mmu-miR-539-3p, mmu-miR-541-5p, mmu-miR-543-3p,
mmu-miR-544-5p, mmu-miR-574-5p, mmu-miR-590-3p, mmu-miR-669c-3p, mmu-miR-669f-3p, mmu-miR-669i, mmu-miR-669j, mmu-miR-669m-3p, mmu-miR-672-3p, mmu-miR-674-5p, mmu-miR-683, mmu-miR-687, mmu-miR-692, mmu-miR-703, mmu-miR-706, mmu-miR-709, mmu-miR-743a-3p, mmu-miR-743b-3p, mmu-miR-758-3p, mmu-miR-7a-5p, mmu-miR-7b-5p, mmu-miR-871-3p, mmu-miR-874-3p, mmu-miR-875-5p, mmu-miR-877-5p,
mmu-miR-9-5p, mmu-miR-96-5p, mmu-miR-99a-5p, mmu-miR-99b-5p
